LCLC-103H
Homo sapiens, Harmonizome dataset COSMIC Cell Line Gene Mutation Profiles

disease: carcinoma, large cell (Cell Line Ontology, CLO_0007282)

Set type: cell line
Association: gene-cell line associations by mutation of gene in cell line
Measurement: gene mutation by data aggregation

Genes (572):
AMZ1, TCHH, SMC6, SLFN12L, SCN8A, PLXNA4, SLC17A9, TRPM3, PARS2, CIB4, IHH, POM121, RFTN1, TMOD3, CD93, NEDD4L, ALPK2, CCDC66, LUZP2, TRIM58, FMO1, CSMD3, MAP1LC3B2, ATP1A2, FAT4,
DBR1, RXRA, CIZ1, TRIM49C, MYBPC1, UBR4, ITGA8, SLC5A4, SNX13, DOCK1, ALPI, FMN1, NUDT18, ADAMTS16, GPR55, ENOX1, SEPTIN9, PRDM4, RET, DNAH8, DENND4B, SYNJ1, ASTN1, POLR1A, KIAA1217,
LIG4, WNK2, SFSWAP, XYLT1, ABCA8, SPATA31A6, OTX2, QKI, FCRL6, CXCL3, TSC22D2, OR5H1, DLEC1, NF1, XIRP2, KIF3C, MSX1, GUCY2C, FMR1, CEP128, APC, ANK3, PTPDC1, NR2E1, PCDHB2,
CTLA4, HVCN1, NF2, TAS1R1, SQOR, PDE4D, SSX7, TADA3, OR56A4, RHOT2, NOD1, MYOM1, TDRD1, OR52I2, ARHGAP32, HRNR, OAS1, ZBTB24, POU3F4, MAPK4, PADI2, OR51J1, TMEM8B, ACKR3, PLA2G4C,
DDX12P, PCDHA2, ABCA13, CHI3L2, SALL1, TRAM1, SMARCAL1, STT3B, RYR2, FHIP1A, MFAP3L, CHAT, DNAH1, ERBB4, OR51S1, NCAPG2, MPPED1, PPP2R1B, ASXL3, MDH1B, LRRN3, STXBP5L, NUP107, DPYSL4, VCX2,
SETD2, OR6B1, SLC5A11, OR2A5, PSG4, ADGRL3, GRIA2, ATF6, FAM135B, ZNF695, SLC7A1, KY, CELSR2, GANC, HSDL2, F5, TXNRD3, RBM12B, NLGN4X, AMPD1, SHANK1, KRT6A, FRAS1, KRT33A, TPTE,
PTCHD3, NCAN, ACMSD, RO60, NR4A1, SLC8A1, ANKIB1, MRPL39, PNKP, TRAK2, HCN1, OR4C11, COL11A1, KCNN4, SPOCK2, CDHR1, DNAH5, PIGV, PPP1R3A, MYO18B, KIAA1210, KCNK1, ANKRD30A, TBC1D2, NPSR1,
PCDHG@, CD101, TFR2, ZNF677, IP6K2, IFT140, HERC2, LY75, MYH10, NACA, MSRB2, BRD9, TTN, DLG5, PRDM2, RARS2, CSAD, OR2V1, POM121C, DENND4A, LDHAL6B, KHDRBS2, EPB41L3, TSNARE1, TAS2R14,
TBC1D31, USH2A, ADAMTSL2, TTK, LATS1, ZSWIM4, CHD8, IQSEC1, IGFBP7, STK36, P2RY13, CD300LG, ZNF732, TLE4, SLC39A8, IFT56, SARM1, KIF9, LRP1, CUL7, ABCB5, NLRP3, MTHFR, CDKN1A, MCOLN3,
MUC19, GLIPR2, FBXL14, MYL1, OR2W3, TMEM209, EML2, GDPD3, COA7, NEDD4, PLA2G4D, DNMBP, LOXHD1, DOCK10, BMP6, ZNF208, ABI3BP, USP35, ULK4, CASKIN1, ASIC4, PLEKHH3, ZNF521, COL3A1, ZNF541,
PCLO, ARHGEF17, LIN7B, OR5B21, NOC3L, FSCB, ITGA1, RUBCNL, TESC, ADCY2, GTF3C6, LHX4, ATM, MOGAT1, ODAD4, KRT17P1, URGCP, PGRMC1, DSP, ARHGAP31, EPHB1, TRPM2, DEPDC5, FKBP6, OR2A25,
DDX49, CA10, MAU2, HTT, IBTK, UVSSA, TRIM63, RLBP1, NEK10, GJA8, OR10G8, RANGAP1, CC2D2A, NRXN3, RAI1, NWD1, SLC4A4, VCX, OR14A16, MED18, SESTD1, ADCY1, TBX18, AHNAK2, MAN2A1,
SCN2A, SLC6A18, MAGI3, CDK5RAP2, NRAP, TNR, BRWD1, WNT7B, ATP12A, MUC4, GOLGA6L2, HDAC9, ALMS1, DOLK, HOXD11, DNAH9, C4A, GNE, MAGEB4, TUBA1C, ADAMTS15, EOMES, PPEF2, PTPN13, SYNE2,
PTPRB, THAP3, LAMB4, FBN2, SOX5, C1QTNF12, GGA2, IGSF9, CSPP1, LCORL, GPR37, NME8, RCC1, ARID1B, BACH2, NR3C2, RUNX1T1, MMP20, OPN3, BRCA2, SHCBP1, PCDHGA2, TBR1, GRIK5, OR52E8,
IRS1, LRP1B, FHL5, CORIN, CACNA2D4, STRIP2, OR12D2, DENND1B, ZNF485, SLC2A3, GALNT2, ENTPD6, LOC541473, PJA2, BTRC, ANKRD18B, PMEPA1, SPANXN2, OR8U1, NKX6-1, RASGRF2, KCNT2, TUBA1B, CD109, TMEM132D,
UTP25, ANKRD40, SYNE1, VCAN, FLNC, IQCN, PCDHGA10, WDR36, WDR53, OR10H5, ABCC11, NLRP4, STAB2, MPPE1, WWC1, GLI1, TP53, KIAA1671, CLMN, USP49, TRDN, CHD9, NLRP14, PLCB3, IQSEC3,
PLS3, C7, PDE6A, TRIM51, ZP4, OR10J1, DGKI, OR14A2, OR56A1, ST6GAL2, C4B, ANK2, ADAMTS17, MS4A1, DNAH14, AKR1B15, BCL2A1, REV1, IGSF3, C6, DLGAP3, ZFAND1, KIF15, DIP2B, SGIP1,
FCHSD1, CADPS2, PARD3B, LRRC17, PKNOX2, PATJ, FMN2, SP5, DLGAP2, HSPA12A, ATF7IP, LRP5, TERF1, ADAMTSL3, PYM1, IFFO2, LIMCH1, CATSPERB, EPHA3, PHF24, OR4M2, ARSL, ARHGEF9, HEY2, ZNF12,
BNC2, ZIM3, SLC39A11, BCORL1, EPHA4, ADRA2A, NRDC, USF3, UGT8, CARHSP1, CR1L, PLCB1, FLG, GPR45, REEP5, CTH, RAPH1, LARS1, KRTAP5-10, CAPN6, WDR97, IRF2, FCRLA, KRTAP10-6, USP34,
OR51I2, CLCN4, ZNF24, OR13F1, IL17RD, MAP4K3, ITIH4, S100A7P3, EXOC6, ACSM2A, OR6P1, PLEKHM2, MYOF, COL14A1, RNF17, NUP205, PGD, ASB10, APOBEC3G, DNAH11, MYH2, PDE11A, SLC20A1, PCNX3, COL6A6,
SP100, TNFAIP3, CENPF, ARHGEF40, CABIN1, OR11H6, MUC16, CEP295, CPXM2, MTRR, ADGRG2, TMEM174, CNR1, SART3, CEP170, SH2D5, TAS2R8, KRTAP11-1, TRIM42, GP2, ACAN, GALNT10, WASHC5, SLC30A8, CRB1,
NDUFS3, KDM5A, DCX, PKP2, JMJD6, SCFD2, COBLL1, XPO5, GIMAP8, TRIM10, ABCB4, FRMD4A, BOD1L1, FOXG1, CNDP1, AGMO, PDPN, KALRN, SUZ12, HOXA13, CYP46A1, AK9, BICC1, KDR, CCSER1,
TMT1A, PURG, CPXM1, ZNF440, CDK12, TAF1C, ZFAT, MAP3K20, FLNA, FBXO30, NTNG1, NEB, TFAP2A, MRPL13, ETFBKMT, CCDC39, TMPRSS15, ZNF273, PCDH11Y, NRG3, ANKEF1, TNS1
